microRNA set: WRAP53
Species: Homo sapiens
Database: miEAA, miRTarBase mature

microRNAs (3):
- hsa-miR-106b-3p
- hsa-miR-124-3p
- hsa-miR-455-3p
